GO term: neutrophil activation involved in immune response
Species: Homo sapiens
Database: Gene Ontology annotations
Description: The change in morphology and behavior of a neutrophil resulting from exposure to a cytokine, chemokine, cellular ligand, or soluble factor, leading to the initiation or perpetuation of an immune response.
Identifier: GO:0002283
Parent terms: is a myeloid cell activation involved in immune response; is a neutrophil activation
Child terms with annotated genes: neutrophil degranulation (4)
Aspect: biological process
Evidence codes: IBA biological aspect of ancestor; IDA direct assay; IEA electronic annotation; ISS sequence or structural similarity

Genes annotated directly (6):
- DNASE1L3 (deoxyribonuclease 1L3): involved in, IEA; ISS PMID:29191910
- SYK (spleen associated tyrosine kinase): involved in, ISS; IBA; IEA
- FCER1G (Fc epsilon receptor Ig): involved in, IEA
- LILRA2 (leukocyte immunoglobulin like receptor A2): involved in, IDA PMID:27572839
- TYROBP (transmembrane immune signaling adaptor TYROBP): involved in, IBA; IEA
- DNASE1 (deoxyribonuclease 1): involved in, IEA; ISS PMID:29191910

Further genes annotated to more specific terms (4):
- ANXA3 (annexin A3)
- STXBP2 (syntaxin binding protein 2)
- STXBP3 (syntaxin binding protein 3)
- VAMP7 (vesicle associated membrane protein 7)
